Organism: Homo sapiens
Source: Enrichr library DepMap WG CRISPR Screens Broad CellLines 2019
Set type: genes whose CRISPR knockout reduces the fitness of a cancer cell line
Resource: https://depmap.org/

Genes (328):
AAAS, ABCG1, ACLY, ACOT12, ACSL3, ADAT3, AGAP2, AKIRIN1, ALG8, AP3B1, ARID2, ASPM, ATF1, ATG2A, ATMIN, ATP5PB, BAZ1B, BET1, BRAF, BRAT1, BRD8, BRIP1, BRMS1, BSG, BTF3,
C16orf86, C17orf58, C19orf25, C3orf38, C4A, CAND1, CARS2, CBLN1, CCDC137, CCNC, CCP110, CD2BP2, CDIN1, CDK4, CDK5RAP2, CDS2, CENPP, CEP135, CEP152, CEP97, CFAP300, CFAP410, CHLSN, CHTF18, CIT,
CLMP, CMIP, COA5, COA6, COQ5, COQ7, COX10, COX18, COX19, COX6A1, COX6B1, COXFA4, CPAMD8, CPAP, CTAGE9, CTU1, CUL7, CWC25, CYB5B, CYB5R4, CYFIP1, DARS2, DCPS, DDN, DDX19B,
DERL2, DHCR7, DIAPH3, DLST, DMRTA2, DND1, DPH1, DPH2, DPH5, DPPA2, DROSHA, E2F3, EAF1, EFEMP2, EFR3A, EGLN1, EGLN2, EIF3J, EMC2, FADD, FANCF, FANCI, FDX1, FLII, FOSL1,
FOXL2, FOXM1, FOXRED1, FRG1, FSAF1, FZR1, GATB, GATC, GGT1, GJC1, GJD4, GOLGA6L6, GOLGA8N, GPATCH1, GPHRA, GPI, GTF2H2, GTF3C3, GTPBP10, HIF1AN, HIKESHI, HLA-A, HNRNPA0, HS6ST1, HSPA8,
IGF2BP2, IGSF3, IHO1, IPPK, JUN, KGD4, KIF20A, KIF20B, KIF2A, KIF2C, KIFC1, KLF16, KLF7, KRT6A, KRTAP5-3, KRTAP5-9, LAMTOR1, LARP4, LCMT1, LENG1, LIAS, LIN37, LIN52, LIN54, LLPH,
LTB4R2, LTBP3, LYRM2, MACIR, MAML2, MAP1LC3B, MAP2K1, MAP3K11, MAPK1, MBNL1, MINDY2, MLX, MPHOSPH6, MRM2, MRPL1, MRPL22, MRPL23, MRPL37, MRPL44, MRPL46, MRPL48, MRPS18C, MRPS2, MRPS28, MT2A,
MTRNR2L1, MUS81, MZF1, NARS2, NDUFA10, NDUFA5, NDUFA9, NDUFAF1, NDUFAF6, NDUFAF7, NDUFB2, NDUFB3, NDUFB5, NDUFB7, NDUFB9, NDUFC1, NDUFC2, NDUFS1, NDUFS3, NDUFS8, NEK1, NOA1, NSUN4, NUFIP1, OGDH,
OPA1, OR2A1, OR4N2, OVCA2, OXSM, PA2G4, PABIR1, PACS1, PALB2, PARN, PCM1, PCNT, PCNX3, PDE12, PDS5A, PF4, PFDN4, POC1A, POLE3, POLG, POLQ, POLR1G, PPHLN1, PPME1, PPP1CC,
PPP1R14B, PPP6R3, PRAMEF5, PRKAR1A, PRODH2, PSAT1, PSMD9, PSMF1, PTCD1, PTTG1, PUS3, PYURF, RAB18, RAC3, RAD1, RAD50, RBX1, RELA, REXO2, RFWD3, RHOA, RHOF, RNASEH2A, RNASEH2B, RNF25,
RPIA, RPL13A, RPP25L, RPUSD3, RPUSD4, RRAGA, RRAGC, SCO1, SCYL1, SDF2L1, SDHAF1, SETX, SGPP1, SH3RF2, SLBP, SLC16A1, SLC16A5, SLC25A19, SLC2A1, SLC38A2, SLC39A10, SLC7A1, SMAGP, SMARCA5, SMUG1,
SNX32, SP2, SPAG5, SREBF1, SSB, STK11, STT3B, STXBP1, TAF1A, TFB1M, TM7SF2, TMEM41A, TMEM41B, TREML2, TRMT10C, TRMT6, TRMT61A, TRNP1, TSC22D2, TSLIG1, TUBA1A, TUBD1, TVP23C, TWF1, UBE2C,
UBE2G2, UBE2T, UBE2Z, UBE3D, UBIAD1, UFSP2, UQCC2, UQCR10, USP1, USP17L5, UTP6, VCPIP1, VPS39, WDR48, WDR59, WDR83, XPOT, XRCC1, XRCC4, YAP1, YPEL1, ZC3H10, ZC3H13, ZC3HC1, ZGRF1,
ZNF335, ZNF622, ZNHIT1

Set: ES2
